Organism: Xenopus tropicalis
Source: Gene Ontology annotations
Aspect: molecular function
Evidence codes: IEA electronic annotation

Genes annotated directly (2):
- prkaa2: enables, IEA
- prkaa1: enables, IEA

GO term: AMP-activated protein kinase activity
Catalysis of the reaction: ATP + a protein = ADP + a phosphoprotein. This reaction requires the presence of AMP.
Identifier: GO:0004679
Synonyms: 5'-AMP-activated protein kinase activity; protein kinase A activity
Parent terms: is a protein serine/threonine kinase activity
